Organism: Rattus norvegicus
Source: Gene Ontology annotations
Aspect: biological process
Evidence codes: IBA biological aspect of ancestor; IEA electronic annotation; ISO sequence orthology; ISS sequence or structural similarity

Genes annotated directly (10):
- Msh2 (mutS homolog 2): acts upstream of or within, ISO
- Xpc (XPC complex subunit, DNA damage recognition and repair factor): acts upstream of or within, ISO
- Rad17 (RAD17 checkpoint clamp loader component): involved in, IBA; IEA; ISO
- Rad9a (RAD9 checkpoint clamp component A): acts upstream of or within, ISO | involved in, IBA
- Mre11 (MRE11 double strand break repair nuclease): acts upstream of or within, ISO | involved in, IBA
- Chek2 (checkpoint kinase 2): involved in, ISO
- Atf2 (activating transcription factor 2): involved in, ISS; ISO
- Nek11 (NIMA-related kinase 11): involved in, IEA; ISO
- Timeless (timeless circadian regulator): involved in, ISO
- Tipin (timeless interacting protein): involved in, ISS; ISO

Genes annotated directly: involved in, IBA (6):
Eme1, Eme2, Fancd2, Hus1, Mus81, Rad9b

GO term: mitotic intra-S DNA damage checkpoint signaling
A mitotic cell cycle checkpoint that slows DNA synthesis in response to DNA damage by the prevention of new origin firing and the stabilization of slow replication fork progression.
Identifier: GO:0031573
Synonyms: intra-S DNA damage checkpoint; mitotic intra-S DNA damage checkpoint; signal transduction involved in intra-S DNA damage checkpoint
Parent terms: is a mitotic DNA damage checkpoint signaling
